KLF10 (KLF transcription factor 10) (part 2 of 4)
Homo sapiens, GTRD 20.06

Method: at least one ChIP-seq meta-cluster of the factor in the promoter, -1000 to +100 bp from the transcription start site

Bound genes, continued:
ENSG00000176933, ENSG00000177337, ENSG00000178882, ENSG00000180071, ENSG00000180385, ENSG00000181135, ENSG00000181222, ENSG00000184220, ENSG00000184414, ENSG00000186184, ENSG00000186301, ENSG00000186448, ENSG00000187812, ENSG00000188002, ENSG00000188223, ENSG00000196096, ENSG00000196295, ENSG00000196605, ENSG00000196741, ENSG00000196826, ENSG00000197912, ENSG00000198106, ENSG00000198211, ENSG00000198948, ENSG00000200084,
ENSG00000203441, ENSG00000203497, ENSG00000203546, ENSG00000203761, ENSG00000203804, ENSG00000204055, ENSG00000204060, ENSG00000204860, ENSG00000205464, ENSG00000205534, ENSG00000205794, ENSG00000206417, ENSG00000206828, ENSG00000212127, ENSG00000213160, ENSG00000213888, ENSG00000213946, ENSG00000214347, ENSG00000214433, ENSG00000214439, ENSG00000214646, ENSG00000215067, ENSG00000215154, ENSG00000215447, ENSG00000215464,
ENSG00000215483, ENSG00000215790, ENSG00000215838, ENSG00000215878, ENSG00000217801, ENSG00000218617, ENSG00000220804, ENSG00000221990, ENSG00000223473, ENSG00000223478, ENSG00000223508, ENSG00000223635, ENSG00000223653, ENSG00000223725, ENSG00000223734, ENSG00000223745, ENSG00000223797, ENSG00000224032, ENSG00000224043, ENSG00000224157, ENSG00000224311, ENSG00000224358, ENSG00000224467, ENSG00000224505, ENSG00000224579,
ENSG00000224647, ENSG00000224897, ENSG00000224916, ENSG00000225173, ENSG00000225442, ENSG00000225506, ENSG00000225521, ENSG00000225650, ENSG00000225760, ENSG00000225806, ENSG00000225880, ENSG00000225975, ENSG00000226200, ENSG00000226239, ENSG00000226314, ENSG00000226330, ENSG00000226580, ENSG00000226819, ENSG00000226853, ENSG00000226864, ENSG00000226912, ENSG00000226944, ENSG00000227014, ENSG00000227036, ENSG00000227110,
ENSG00000227195, ENSG00000227398, ENSG00000227482, ENSG00000227492, ENSG00000227540, ENSG00000227543, ENSG00000227589, ENSG00000227702, ENSG00000227775, ENSG00000227910, ENSG00000228015, ENSG00000228144, ENSG00000228175, ENSG00000228201, ENSG00000228265, ENSG00000228274, ENSG00000228288, ENSG00000228293, ENSG00000228323, ENSG00000228327, ENSG00000228350, ENSG00000228624, ENSG00000228737, ENSG00000228750, ENSG00000228782,
ENSG00000228801, ENSG00000228903, ENSG00000229388, ENSG00000229539, ENSG00000229582, ENSG00000229666, ENSG00000229715, ENSG00000229766, ENSG00000230091, ENSG00000230124, ENSG00000230201, ENSG00000230216, ENSG00000230337, ENSG00000230400, ENSG00000230438, ENSG00000230530, ENSG00000230641, ENSG00000230658, ENSG00000230695, ENSG00000231113, ENSG00000231188, ENSG00000231294, ENSG00000231304, ENSG00000231533, ENSG00000231840,
ENSG00000231856, ENSG00000231881, ENSG00000232098, ENSG00000232104, ENSG00000232412, ENSG00000232445, ENSG00000232504, ENSG00000232874, ENSG00000232903, ENSG00000233058, ENSG00000233170, ENSG00000233246, ENSG00000233255, ENSG00000233396, ENSG00000233509, ENSG00000233797, ENSG00000233806, ENSG00000233937, ENSG00000234062, ENSG00000234494, ENSG00000234509, ENSG00000234678, ENSG00000234690, ENSG00000234789, ENSG00000235214,
ENSG00000235280, ENSG00000235354, ENSG00000235501, ENSG00000235790, ENSG00000235944, ENSG00000236021, ENSG00000236200, ENSG00000236269, ENSG00000236514, ENSG00000236519, ENSG00000236527, ENSG00000236617, ENSG00000236677, ENSG00000237054, ENSG00000237298, ENSG00000237436, ENSG00000237799, ENSG00000237854, ENSG00000237945, ENSG00000238058, ENSG00000238123, ENSG00000238287, ENSG00000238290, ENSG00000239523, ENSG00000239969,
ENSG00000240050, ENSG00000240063, ENSG00000240429, ENSG00000240790, ENSG00000241098, ENSG00000241146, ENSG00000241621, ENSG00000242073, ENSG00000242198, ENSG00000242242, ENSG00000242337, ENSG00000244036, ENSG00000244167, ENSG00000244619, ENSG00000244879, ENSG00000245059, ENSG00000245322, ENSG00000245552, ENSG00000245694, ENSG00000245910, ENSG00000245958, ENSG00000246250, ENSG00000246263, ENSG00000246334, ENSG00000246560,
ENSG00000246889, ENSG00000247199, ENSG00000247324, ENSG00000247735, ENSG00000247844, ENSG00000248050, ENSG00000248101, ENSG00000248121, ENSG00000248275, ENSG00000248278, ENSG00000248925, ENSG00000249240, ENSG00000249494, ENSG00000249572, ENSG00000249673, ENSG00000249740, ENSG00000249745, ENSG00000249846, ENSG00000250061, ENSG00000250222, ENSG00000250264, ENSG00000250282, ENSG00000250299, ENSG00000250629, ENSG00000250770,
ENSG00000250938, ENSG00000251131, ENSG00000251161, ENSG00000251298, ENSG00000251445, ENSG00000251569, ENSG00000252139, ENSG00000252211, ENSG00000253196, ENSG00000253257, ENSG00000253320, ENSG00000253552, ENSG00000253603, ENSG00000253618, ENSG00000253666, ENSG00000253669, ENSG00000253695, ENSG00000253720, ENSG00000253917, ENSG00000254427, ENSG00000254483, ENSG00000254553, ENSG00000254635, ENSG00000254678, ENSG00000254692,
ENSG00000254732, ENSG00000254762, ENSG00000254860, ENSG00000254929, ENSG00000255045, ENSG00000255073, ENSG00000255104, ENSG00000255121, ENSG00000255139, ENSG00000255182, ENSG00000255198, ENSG00000255234, ENSG00000255236, ENSG00000255254, ENSG00000255292, ENSG00000255432, ENSG00000255439, ENSG00000255507, ENSG00000255508, ENSG00000255513, ENSG00000255517, ENSG00000255568, ENSG00000255663, ENSG00000255835, ENSG00000255966,
ENSG00000256028, ENSG00000256030, ENSG00000256073, ENSG00000256100, ENSG00000256164, ENSG00000256206, ENSG00000256377, ENSG00000256407, ENSG00000256500, ENSG00000256566, ENSG00000256591, ENSG00000256594, ENSG00000256632, ENSG00000256646, ENSG00000256825, ENSG00000256861, ENSG00000256950, ENSG00000256966, ENSG00000257052, ENSG00000257135, ENSG00000257155, ENSG00000257252, ENSG00000257303, ENSG00000257327, ENSG00000257433,
ENSG00000257489, ENSG00000257512, ENSG00000257800, ENSG00000257839, ENSG00000257878, ENSG00000257921, ENSG00000258017, ENSG00000258101, ENSG00000258186, ENSG00000258311, ENSG00000258325, ENSG00000258404, ENSG00000258457, ENSG00000258465, ENSG00000258539, ENSG00000258620, ENSG00000258653, ENSG00000258655, ENSG00000258674, ENSG00000258677, ENSG00000258704, ENSG00000258790, ENSG00000258924, ENSG00000258957, ENSG00000258999,
ENSG00000259053, ENSG00000259066, ENSG00000259080, ENSG00000259088, ENSG00000259132, ENSG00000259164, ENSG00000259251, ENSG00000259347, ENSG00000259349, ENSG00000259424, ENSG00000259467, ENSG00000259522, ENSG00000259562, ENSG00000259579, ENSG00000259595, ENSG00000259641, ENSG00000259655, ENSG00000259687, ENSG00000259699, ENSG00000259784, ENSG00000259826, ENSG00000259827, ENSG00000259867, ENSG00000259943, ENSG00000259984,
ENSG00000260000, ENSG00000260018, ENSG00000260093, ENSG00000260101, ENSG00000260123, ENSG00000260156, ENSG00000260170, ENSG00000260219, ENSG00000260233, ENSG00000260274, ENSG00000260285, ENSG00000260342, ENSG00000260352, ENSG00000260404, ENSG00000260475, ENSG00000260493, ENSG00000260498, ENSG00000260519, ENSG00000260526, ENSG00000260537, ENSG00000260565, ENSG00000260572, ENSG00000260608, ENSG00000260657, ENSG00000260669,
ENSG00000260729, ENSG00000260735, ENSG00000260776, ENSG00000260778, ENSG00000260806, ENSG00000260874, ENSG00000260927, ENSG00000261002, ENSG00000261054, ENSG00000261067, ENSG00000261071, ENSG00000261094, ENSG00000261202, ENSG00000261242, ENSG00000261303, ENSG00000261348, ENSG00000261420, ENSG00000261423, ENSG00000261427, ENSG00000261431, ENSG00000261439, ENSG00000261459, ENSG00000261485, ENSG00000261595, ENSG00000261717,
ENSG00000261832, ENSG00000261884, ENSG00000261886, ENSG00000262099, ENSG00000262302, ENSG00000262304, ENSG00000262481, ENSG00000262587, ENSG00000262633, ENSG00000262660, ENSG00000262879, ENSG00000263020, ENSG00000263063, ENSG00000263212, ENSG00000263293, ENSG00000263307, ENSG00000263809, ENSG00000263884, ENSG00000263934, ENSG00000264070, ENSG00000264538, ENSG00000264668, ENSG00000264772, ENSG00000264920, ENSG00000265008,
ENSG00000265257, ENSG00000265342, ENSG00000265758, ENSG00000265818, ENSG00000265888, ENSG00000266904, ENSG00000266929, ENSG00000266933, ENSG00000266969, ENSG00000267001, ENSG00000267002, ENSG00000267022, ENSG00000267059, ENSG00000267084, ENSG00000267120, ENSG00000267121, ENSG00000267140, ENSG00000267144, ENSG00000267173, ENSG00000267174, ENSG00000267179, ENSG00000267188, ENSG00000267191, ENSG00000267228, ENSG00000267261,
ENSG00000267278, ENSG00000267280, ENSG00000267282, ENSG00000267314, ENSG00000267321, ENSG00000267322, ENSG00000267334, ENSG00000267340, ENSG00000267360, ENSG00000267395, ENSG00000267416, ENSG00000267422, ENSG00000267475, ENSG00000267477, ENSG00000267676, ENSG00000267740, ENSG00000267750, ENSG00000267751, ENSG00000267852, ENSG00000267858, ENSG00000268061, ENSG00000268107, ENSG00000268133, ENSG00000268163, ENSG00000268173,
ENSG00000268230, ENSG00000268266, ENSG00000268364, ENSG00000268400, ENSG00000268643, ENSG00000268744, ENSG00000268750, ENSG00000268790, ENSG00000268858, ENSG00000268870, ENSG00000268889, ENSG00000269026, ENSG00000269038, ENSG00000269054, ENSG00000269107, ENSG00000269145, ENSG00000269303, ENSG00000269307, ENSG00000269388, ENSG00000269476, ENSG00000269533, ENSG00000269590, ENSG00000269749, ENSG00000269859, ENSG00000269921,
ENSG00000269961, ENSG00000270024, ENSG00000270136, ENSG00000270177, ENSG00000270316, ENSG00000270344, ENSG00000270419, ENSG00000270604, ENSG00000270673, ENSG00000270761, ENSG00000270775, ENSG00000270876, ENSG00000270982, ENSG00000271040, ENSG00000271099, ENSG00000271200, ENSG00000271335, ENSG00000271380, ENSG00000271538, ENSG00000271741, ENSG00000271784, ENSG00000271849, ENSG00000271853, ENSG00000271855, ENSG00000271888,
ENSG00000271991, ENSG00000272104, ENSG00000272146, ENSG00000272162, ENSG00000272172, ENSG00000272195, ENSG00000272205, ENSG00000272273, ENSG00000272277, ENSG00000272410, ENSG00000272459, ENSG00000272524, ENSG00000272525, ENSG00000272556, ENSG00000272617, ENSG00000272645, ENSG00000272647, ENSG00000272657, ENSG00000272662, ENSG00000272663, ENSG00000272677, ENSG00000272693, ENSG00000272721, ENSG00000272752, ENSG00000272762,
ENSG00000272772, ENSG00000272822, ENSG00000272853, ENSG00000272869, ENSG00000272888, ENSG00000272896, ENSG00000272916, ENSG00000272931, ENSG00000272980, ENSG00000272994, ENSG00000273004, ENSG00000273015, ENSG00000273025, ENSG00000273047, ENSG00000273066, ENSG00000273106, ENSG00000273154, ENSG00000273155, ENSG00000273171, ENSG00000273184, ENSG00000273189, ENSG00000273217, ENSG00000273249, ENSG00000273269, ENSG00000273299,
ENSG00000273341, ENSG00000273345, ENSG00000273432, ENSG00000273571, ENSG00000273596, ENSG00000273654, ENSG00000273674, ENSG00000273724, ENSG00000273734, ENSG00000274086, ENSG00000274259, ENSG00000274269, ENSG00000274322, ENSG00000274430, ENSG00000274605, ENSG00000274760, ENSG00000274874, ENSG00000274922, ENSG00000275198, ENSG00000275294, ENSG00000275645, ENSG00000275646, ENSG00000275674, ENSG00000276019, ENSG00000276089,
ENSG00000276141, ENSG00000276302, ENSG00000276784, ENSG00000276805, ENSG00000276991, ENSG00000277108, ENSG00000277142, ENSG00000277460, ENSG00000277524, ENSG00000277602, ENSG00000277782, ENSG00000277830, ENSG00000278013, ENSG00000278050, ENSG00000278144, ENSG00000278400, ENSG00000278922, ENSG00000278952, ENSG00000278966, ENSG00000279048, ENSG00000279086, ENSG00000279114, ENSG00000279140, ENSG00000279212, ENSG00000279255,
ENSG00000279257, ENSG00000279259, ENSG00000279329, ENSG00000279362, ENSG00000279407, ENSG00000279430, ENSG00000279433, ENSG00000279446, ENSG00000279491, ENSG00000279539, ENSG00000279584, ENSG00000279601, ENSG00000279602, ENSG00000279613, ENSG00000279650, ENSG00000279691, ENSG00000279744, ENSG00000279753, ENSG00000279799, ENSG00000279840, ENSG00000279859, ENSG00000279865, ENSG00000279879, ENSG00000279901, ENSG00000279988,
ENSG00000280040, ENSG00000280046, ENSG00000280057, ENSG00000280129, ENSG00000280151, ENSG00000280161, ENSG00000280187, ENSG00000280194, ENSG00000280211, ENSG00000280225, ENSG00000280247, ENSG00000280266, ENSG00000280277, ENSG00000280303, ENSG00000280331, ENSG00000280367, ENSG00000280417, ENSG00000280426, ENSG00000280429, ENSG00000280440, ENSG00000280530, ENSG00000280571, ENSG00000280671, ENSG00000280734, ENSG00000280893,
ENSG00000280987, ENSG00000281010, ENSG00000281126, ENSG00000281162, ENSG00000281311, ENSG00000281501, ENSG00000282278, ENSG00000282682, ENSG00000282827, ENSG00000282836, ENSG00000282870, ENSG00000282996, ENSG00000283023, ENSG00000283189, ENSG00000283201, ENSG00000283208, ENSG00000283253, ENSG00000283299, ENSG00000283352, ENSG00000283411, ENSG00000283515, ENSG00000283549, ENSG00000283563, ENSG00000283580, ENSG00000283590,
ENSG00000283635, ENTPD1-AS1, ENTPD3-AS1, ENTPD4, ENTPD8, ENTR1, ENTREP3, ENY2, EOLA1, EOLA1-DT, EOLA2, EOLA2-DT, EP300, EP400, EPB41, EPB41L1, EPB41L2, EPB41L5, EPC1, EPC1-AS1, EPC2, EPCIP-AS1, EPDR1, EPG5, EPHA1,
EPHA2, EPHX2, EPM2AIP1, EPN1, EPN3, EPOR, EPRS1, EPS15, EPS8, EPS8L2, EPS8L3, ERAL1, ERAP1, ERBB2, ERBB3, ERBIN, ERC1, ERCC1, ERCC3, ERCC4, ERCC5, ERCC6L2, ERCC6L2-AS1, ERCC8, EREG,
ERF, ERG28, ERGIC1, ERGIC2, ERGIC3, ERH, ERI1, ERI2, ERI3, ERICH6-AS1, ERLEC1, ERLIN1, ERLIN2, ERLN, ERMARD, ERN1, ERO1B, ERP29, ERP44, ERRFI1, ERVK3-1, ESCO2, ESF1, ESPL1, ESPN,
ESPNL, ESR2, ESRP1, ESRP2, ESRRA, ESRRB, ESS2, ESYT1, ESYT2, ETAA1, ETF1, ETFA, ETFB, ETFBKMT, ETFDH, ETFRF1, ETHE1, ETNK1, ETNK1-DT, ETNK2, ETS2, ETV1, ETV2, ETV3, ETV4,
EVA1A, EVA1A-AS, EVI5, EVI5L, EVPL, EWSR1, EXD1, EXD2, EXD3, EXO1, EXO5, EXOC1, EXOC2, EXOC3, EXOC3L4, EXOC4, EXOC5, EXOC6B, EXOC7, EXOC8, EXOSC1, EXOSC10, EXOSC2, EXOSC3, EXOSC4,
EXOSC5, EXOSC6, EXOSC7, EXOSC8, EXOSC9, EXT1, EXTL2, EYA3, EZH1, EZR, F10, F2, F3, F7, F8, FAAP100, FAAP20, FAAP24, FABP3, FABP5P3, FADD, FADS1, FADS2, FADS3, FAF1,
FAF2, FAHD1, FAHD2A, FAM107B, FAM110A, FAM111B, FAM114A2, FAM117A, FAM117B, FAM120AOS, FAM120B, FAM120C, FAM131A, FAM131B-AS2, FAM133B, FAM135A, FAM13B, FAM149B1, FAM151B-DT, FAM156A, FAM161A, FAM162A, FAM168A, FAM168B, FAM169A,
FAM174A, FAM174A-DT, FAM174C, FAM185A, FAM187A, FAM193A, FAM193B, FAM204A, FAM20B, FAM20C, FAM216A, FAM217B, FAM219A, FAM219B, FAM21EP, FAM220A, FAM221A, FAM222A, FAM222B, FAM227B, FAM228B, FAM229B, FAM234B, FAM241B, FAM24B,
FAM32A, FAM3B, FAM3C, FAM43B, FAM76A, FAM76B, FAM81A, FAM86B3P, FAM86C1P, FAM86C2P, FAM86DP, FAM86EP, FAM86FP, FAM86GP, FAM86HP, FAM86JP, FAM89B, FAM8A1, FAM91A1, FAN1, FANCA, FANCB, FANCD2, FANCE, FANCG,
FANCI, FANCL, FANCM, FARS2, FARSA, FARSB, FASN, FASTK, FASTKD1, FASTKD2, FASTKD3, FASTKD4, FASTKD5, FAU, FBF1, FBH1, FBLN1, FBN2, FBRS, FBXL12, FBXL13, FBXL14, FBXL17, FBXL18, FBXL19,
FBXL19-AS1, FBXL20, FBXL3, FBXL5, FBXL6, FBXL9P, FBXO11, FBXO15, FBXO16, FBXO2, FBXO21, FBXO22, FBXO24, FBXO25, FBXO27, FBXO28, FBXO3, FBXO31, FBXO32, FBXO33, FBXO34, FBXO34-AS1, FBXO36, FBXO38, FBXO4,
FBXO41, FBXO42, FBXO44, FBXO45, FBXO46, FBXO48, FBXO7, FBXO8, FBXO9, FBXW11, FBXW2, FBXW5, FBXW7, FBXW8, FBXW9, FCF1, FCGR2A, FCGRT, FCHO2, FCHSD2, FCSK, FDFT1, FDPS, FDX1, FDX2,
FDXACB1, FDXR, FEM1A, FEM1B, FEN1, FER, FERMT2, FERRY3, FGA, FGD4, FGD5-AS1, FGD6, FGF13, FGF22, FGFR1, FGFR1OP2, FGFR2, FGFR4, FGFRL1, FGGY, FGL1, FH, FHIP1B, FHIT, FHL1P1,
FHL3, FHOD1, FIBP, FICD, FIG4, FIGN, FIGNL1, FIP1L1, FIRRE, FIRRM, FIS1, FITM2, FIZ1, FKBP10, FKBP14, FKBP15, FKBP1A, FKBP2, FKBP3, FKBP4, FKBP5, FKBP7, FKBP9, FKBPL, FKTN,
FKTN-AS1, FLAD1, FLJ13224, FLJ30679, FLJ38576, FLNA, FLNC-AS1, FLOT1, FLT3LG, FLVCR1, FLVCR1-DT, FLYWCH1, FMC1, FMC1-LUC7L2, FMNL2, FMR1, FMR1-AS1, FN1, FN3KRP, FNBP1L, FNDC3A, FNDC3B, FNIP1, FNTA, FNTB,
FO704657.1, FOSB, FOSL1, FOSL2, FOXA1, FOXA2, FOXA3, FOXD1, FOXJ3, FOXK2, FOXN2, FOXN3, FOXN3-AS1, FOXO3, FOXO4, FOXP4, FOXP4-AS1, FOXQ1, FOXRED1, FOXRED2, FPGS, FPGT, FPGT-TNNI3K, FPR1, FRA10AC1,
FRAT1, FRAT2, FRG1, FRG1-DT, FRG1BP, FRG1CP, FRG1HP, FRK, FRMD6, FRS2, FRS3, FRYL, FSAF1, FSCN1, FSD1, FSD1L, FSIP1, FSTL3, FTH1, FTO, FTSJ1, FTSJ3, FTX, FUBP1, FUBP3,
FUNDC1, FUNDC2, FUS, FUT5, FUT8, FUZ, FXR1, FXR2, FXYD6, FXYD6-FXYD2, FYCO1, FYN, FYRD1, FYTTD1, FZD1, FZD4, FZD4-DT, FZD5, FZD6, FZD7, FZD9, FZR1, G2E3, G3BP1, G3BP2,
G6PC1, G6PC3, G6PD, GAA, GAB1, GABARAP, GABARAPL1, GABARAPL2, GABPA, GABPB1, GADD45GIP1, GAK, GALC, GALE, GALK2, GALM, GALNS, GALNT11, GALNT4, GALNT8, GALT, GAN, GANAB, GANC, GAPDH,
GAPVD1, GAR1, GAR1-DT, GARIN5A, GARNL3, GARRE1, GARS1, GART, GAS2L3, GAS5, GATA3, GATA3-AS1, GATA6, GATA6-AS1, GATAD1, GATAD2A, GATAD2B, GATB, GATC, GATM, GBA1, GBA1LP, GBA2, GBF1, GCA,
GCAT, GCC1, GCC2, GCC2-AS1, GCDH, GCFC2, GCH1, GCLC, GCLM, GCN1, GCNT1, GCNT2, GCSH, GDAP1, GDAP2, GDE1, GDF15, GDF5, GDF9, GDI2, GDPD5, GDPGP1, GEMIN2, GEMIN5, GEMIN6,
GEMIN7, GEMIN8, GEN1, GET1, GET3, GET4, GFER, GFI1B, GFM1, GFM2, GFOD2, GFOD3P, GFUS, GGA1, GGA2, GGA3, GGCX, GGH, GGNBP2, GGPS1, GHDC, GHITM, GID4, GID8, GIGYF2,
GIHCG, GIN1, GINM1, GINS1, GINS3, GIPC1, GIPC2, GIRGL, GIT1, GIT2, GJC2, GK, GLA, GLB1L, GLCCI1, GLCE, GLDC, GLE1, GLI1, GLI4, GLIPR1L2, GLIS3, GLO1, GLOD4, GLRX2,
GLRX3, GLRX5, GLT8D1, GLT8D2, GLTC1, GLUD1P3, GLYCTK, GLYR1, GM2A, GMCL1, GMDS, GMEB1, GMEB2, GMFB, GMNN, GMPPA, GMPPB, GMPR2, GMPS, GNA11, GNA12, GNA13, GNAI2, GNAI3, GNAL,
GNAQ, GNAS, GNB1, GNB1-DT, GNB1L, GNB2, GNE, GNG12-AS1, GNG4, GNG5, GNG7, GNL1, GNL2, GNL3, GNMT, GNPAT, GNPDA2, GNPNAT1, GNPTG, GNRHR2, GNS, GOLGA1, GOLGA2, GOLGA3, GOLGA4,
GOLGA5, GOLGA7, GOLGA8A, GOLGA8B, GOLGB1, GOLIM4, GOLM2, GOLPH3L, GOLT1A, GOLT1B, GON4L, GON7, GOPC, GORASP1, GORASP2, GOSR1, GOSR2, GOT1, GOT1-DT, GOT2, GPALPP1, GPAM, GPANK1, GPATCH11, GPATCH2L,
GPATCH3, GPATCH4, GPATCH8, GPBP1, GPBP1L1, GPC1, GPCPD1, GPD1L, GPD2, GPHN, GPHRA, GPHRB, GPI, GPKOW, GPN1, GPN2, GPN3, GPR107, GPR108, GPR137, GPR137C, GPR146, GPR155, GPR157, GPR180,
GPR199P, GPR3, GPR35, GPR37, GPR39, GPR78, GPRC5A, GPRC5C, GPRC5D-AS1, GPS1, GPS2, GPSM2, GPSM3, GPT, GPT2, GPX1, GRAMD1A, GRAMD2B, GRAMD4, GRB2, GRB7, GREP1, GRHPR, GRID2, GRK4,
GRK5, GRK6, GRN, GRPEL1, GRPEL2, GRTP1, GRWD1, GSAP, GSDMD, GSE1, GSEC, GSK3A, GSK3B, GSK3B-DT, GSKIP, GSPT1, GSS, GSTA4, GSTCD, GSTK1, GSTM4, GSTO1, GSTZ1, GTF2A1, GTF2A1-AS1,
GTF2A2, GTF2B, GTF2E1, GTF2E2, GTF2F1, GTF2F2, GTF2H1, GTF2H2C, GTF2H3, GTF2H4, GTF2I, GTF2IP12, GTF2IP4, GTF2IRD1, GTF2IRD1P1, GTF3C1, GTF3C2, GTF3C2-AS2, GTF3C3, GTF3C4, GTF3C5, GTF3C6, GTPBP2, GTPBP3, GTPBP4,
GTPBP6, GTPBP8, GTSE1, GTSE1-DT, GUCD1, GUCY1B1, GUF1, GUK1, GUSB, GUSBP1, GUSBP11, GUSBP2, GVQW3, GXYLT1, GYS1, GZF1, H1-2, H1-4, H2AC11, H2AC12, H2AC20, H2AC21, H2AC6, H2AX, H2AZ2,
H2AZ2-DT, H2BC11, H2BC14, H2BC15, H2BC18, H2BC20P, H2BC21, H2BC5, H2BC6, H3-3B, H3C10, H3C9P, H4C16, H4C2, H4C3, H4C4, H4C5, H4C8, H6PD, HAAO, HABP4, HACD1, HACD2, HACD3, HACE1,
HACL1, HACL2, HADH, HADHA, HADHB, HAGH, HAGLR, HAL, HAMP, HAPSTR1, HARBI1, HARS1, HARS2, HASPIN, HAT1, HAUS1, HAUS2, HAUS3, HAUS4, HAUS5, HAUS5-DT, HAUS6, HAUS8, HAX1, HBP1,
HBS1L, HCFC1, HCFC1R1, HCFC2, HCG15, HCG18, HCG20, HCG25, HCG27, HCN3, HCP5, HDAC1, HDAC11, HDAC11-AS1, HDAC2, HDAC3, HDAC4, HDAC4-AS1, HDAC5, HDAC6, HDAC7, HDAC8, HDGF, HDGFL2, HDHD2,
HDHD5, HDHD5-AS1, HDLBP, HEATR1, HEATR5A, HEATR5A-DT, HEATR5B, HEATR6, HEBP2, HECA, HECTD1, HECTD3, HEG1, HELB, HELQ, HELZ, HELZ2, HEMK1, HEMK2, HERC1, HERC3, HERC4, HERC5, HERPUD1, HERPUD2,
HERPUD2-AS1, HES1, HES4, HES6, HEXA, HEXA-AS1, HEXB, HEXD, HEXIM1, HEXIM2, HEXIM2-AS2, HEY1, HEY2, HEY2-AS1, HGD, HGH1, HGS, HIBADH, HIBCH, HIC1, HIF1A, HIF1A-AS3, HIF1AN, HIGD1A, HIGD2A,
HIGD2B, HIKESHI, HILPDA, HILPDA-AS1, HINFP, HINT3, HIP1, HIPK1, HIPK1-AS1, HIRA, HIRIP3, HISLA, HIST1H3B, HIST1H3C, HIVEP1, HIVEP2, HIVEP3, HJURP, HJV, HK1, HK2, HK2-DT, HLA-DMA, HLF, HM13,
HMBOX1, HMCES, HMG20A, HMG20B, HMGB1, HMGB2, HMGCL, HMGCS1, HMGN1, HMGN3, HMGN4, HMGXB3, HMGXB4, HMOX2, HNF1A, HNF1A-AS1, HNRNPA0, HNRNPA1, HNRNPA2B1, HNRNPA3, HNRNPAB, HNRNPC, HNRNPD, HNRNPDL, HNRNPF,
HNRNPH1, HNRNPH2, HNRNPH3, HNRNPK, HNRNPL, HNRNPLL, HNRNPM, HNRNPR, HNRNPU, HNRNPUL1, HNRNPUL2, HNRNPUL2-BSCL2, HOMER1, HOMER2, HOMEZ, HOOK1, HOOK2, HOXA-AS3, HOXA4, HOXA9, HOXB-AS3, HOXB3, HOXB9, HOXC13, HOXC5,
HOXD1, HOXD13, HP1BP3, HPCAL1, HPD, HPN, HPS1, HPS3, HPS4, HPS5, HPS6, HRAS, HRH3, HROB, HS2ST1, HS3ST3A1, HS3ST3B1, HSBP1, HSCB, HSD11B1L, HSD11B2, HSD17B1-AS1, HSD17B10, HSD17B12, HSD17B2,
HSD17B4, HSD17B6, HSDL2, HSF1, HSF2, HSF2BP, HSP90AA1, HSP90AB1, HSP90B1, HSPA13, HSPA14, HSPA1A, HSPA1B, HSPA4, HSPA5, HSPA5-DT, HSPA8, HSPA9, HSPB1, HSPB6, HSPB9, HSPBAP1, HSPBP1, HSPD1, HSPE1,
HSPE1-MOB4, HSPH1, HTATSF1, HTD2, HTR3A, HTRA2, HTT, HTT-AS, HUS1, HUWE1, HYAL2, HYAL3, HYCC1, HYCC2, HYKK, HYOU1, HYPK, IARS1, IARS2, IBA57, IBA57-DT, IBTK, ICAM1, ICE1, ICE2,
ID1, ID2, ID2-AS1, ID3, ID4, IDE, IDH1, IDH1-AS1, IDH3A, IDH3B, IDH3G, IDI1, IER2, IER3, IER3IP1, IER5, IFFO1, IFI27L1, IFI30, IFI44L, IFIT1, IFITM2, IFNAR2, IFNGR1, IFRD1,
IFRD2, IFT140, IFT172, IFT20, IFT22, IFT25, IFT38, IFT52, IFT54, IFT56, IFT70A, IFT70B, IFT74, IFT80, IFT88, IFTAP, IGBP1, IGF2BP3, IGF2R, IGFBP1, IGFBP6, IGFLR1, IGHMBP2, IGSF3, IGSF8,
IGSF9, IGSF9B, IK, IKBKG, IKZF4, IKZF5, IL11, IL12A, IL13RA1, IL1RN, IL23A, IL32, IL4I1, IL5, IL6ST, IL6ST-DT, ILF3, ILF3-DT, ILK, ILRUN, ILRUN-AS1, IMMP1L, IMMT, IMP3, IMP4,
IMPA1, IMPA2, IMPACT, IMPDH1, IMPDH2, INAFM1, INCA1, INCENP, ING1, ING2, ING2-DT, ING3, ING4, ING5, INHA, INHBE, INIP, INKA2, INKA2-AS1, INO80, INO80B, INO80B-WBP1, INO80C, INO80E, INPP5A,
INPP5B, INPP5F, INPP5K, INPPL1, INSIG2, INSM1, INSR, INTS1, INTS10, INTS11, INTS12, INTS13, INTS14, INTS2, INTS3, INTS4, INTS5, INTS6, INTS6-AS1, INTS6L, INTS6L-AS1, INTS9, INTU, INVS, IP6K2,
IPO11, IPO13, IPO4, IPO5, IPO7, IPO8, IPO9, IPO9-AS1, IPPK, IQANK1, IQCB1, IQCC, IQCE, IQCH, IQCH-AS1, IQCK, IQGAP2, IQGAP3, IQSEC1, IRAG1-AS1, IRAK1BP1, IRAK4, IREB2, IRF1, IRF2,
IRF2-DT, IRF2BP1, IRF2BP2, IRF2BPL, IRF3, IRF9, IRGQ, IRS1, IRS2, IRX3, ISCA1, ISCA2, ISCU, ISG15, ISG20, ISG20L2, ISL2, ISLR2, ISOC2, IST1, ISY1, ISY1-RAB43, ISYNA1, ITCH, ITFG2,
ITFG2-AS1, ITGA1, ITGA2B, ITGA7, ITGAE, ITGB1, ITGB1-DT, ITGB1BP1, ITGB2, ITGB3BP, ITGB5, ITIH1, ITIH3, ITPA, ITPKA, ITPKC, ITPR1, ITPR1-DT, ITPR2, ITPRIPL2, ITSN1, ITSN2, IVD, IVNS1ABP, IWS1,
IZUMO1, IZUMO4, JADE1, JAG1, JAGN1, JAK2, JARID2, JARID2-AS1, JMJD4, JMJD6, JMJD8, JMY, JOSD1, JOSD2, JPT1, JPT2, JPX, JRK, JRKL, JSRP1, JTB, JTB-DT, JUN, JUNB, JUND,
JUP, KANK2, KANSL1, KANSL1-AS1, KANSL1L, KANSL2, KANSL3, KANTR, KARS1, KAT14, KAT2A, KAT5, KAT6A, KAT6B, KAT7, KAT8, KATNA1, KATNAL1, KATNB1, KATNBL1, KATNIP, KAZALD1, KAZALD1-DT, KBTBD2, KBTBD3,
KBTBD4, KBTBD6, KBTBD6-DT, KBTBD7, KBTBD8, KCNA6, KCNA6-AS1, KCNAB2, KCNB2, KCNC3, KCNH6, KCNIP2, KCNIP2-AS1, KCNJ11, KCNN3, KCNQ1OT1, KCNQ2, KCTD10, KCTD11, KCTD13, KCTD15, KCTD16, KCTD17, KCTD2, KCTD20,
KCTD21, KCTD21-AS1, KCTD3, KCTD5, KCTD7, KCTD9, KDELR1, KDELR2, KDM1A, KDM1B, KDM2A, KDM2B, KDM3A, KDM4A, KDM4B, KDM4D, KDM5A, KDM5B, KDM6A, KDM6B, KDM8, KDSR, KEAP1, KHDC4, KHDRBS1,
KHK, KHSRP, KIAA0040, KIAA0232, KIAA0319L, KIAA0586, KIAA0753, KIAA0825, KIAA1143, KIAA1191, KIAA1328, KIAA1586, KIAA2013, KIDINS220, KIF11, KIF13B, KIF14, KIF15, KIF16B, KIF18A, KIF18B, KIF1A, KIF1B, KIF1C, KIF20A,
KIF20B, KIF21A, KIF22, KIF23, KIF23-AS1, KIF27, KIF2A, KIF2C, KIF3A, KIF3B, KIF3C, KIF4A, KIF5C, KIF9, KIFBP, KIFC1, KIFC2, KIFC3, KIN, KISS1R, KIT, KIZ, KLB, KLC1, KLC2,
KLC4, KLF10, KLF11, KLF13, KLF15, KLF16, KLF6, KLHDC10, KLHDC2, KLHDC3, KLHDC4, KLHDC8B, KLHDC9, KLHL11, KLHL12, KLHL17, KLHL18, KLHL20, KLHL21, KLHL22, KLHL24, KLHL26, KLHL27, KLHL28, KLHL42,
KLHL5, KLHL7, KLHL8, KLHL9, KLLN, KLRG1, KMT2A, KMT2B, KMT2C, KMT2D, KMT5A, KMT5C, KNL1, KNOP1, KNSTRN, KNTC1, KPNA1, KPNA2, KPNA3, KPNA4, KPNA5, KPNA6, KPNA7, KPNB1, KPNB1-DT
